Organism: Homo sapiens
Source: Harmonizome dataset GO Biological Process Annotations 2023
Set type: biological process
Association: gene-biological process associations from curated gene annotations
Measurement: association by literature curation

Genes (14):
NLRC3 FBXL2 HSPA8 NLRP2B CSNK1A1 CPTP MEFV PYDC2 TRIM31 TREM2 ZDHHC12 PYDC1 IRGM CARD8

Set: negative regulation of NLRP3 inflammasome complex assembly
Any process that stops, prevents or reduces the frequency, rate or extent of NLRP3 inflammasome complex assembly. (Gene Ontology, GO_1900226)
Link: http://amigo.geneontology.org/amigo/term/GO_1900226
